# ZNF737 (zinc finger protein 737)

Organism: Homo sapiens
Source: ChEA3 tissue library, osteoblast
Content: genes co-expressed with the factor in samples of this tissue

Co-expressed genes (300):
FBXL4, RAB11FIP1P1, ZNF780B, KCTD18, PLEKHM3, HMBOX1, ZNF570, ACAP2, ZNF708, UBN2, TOGARAM1, ZNF836, TMEM106B, VPS13B, DMXL1, ATM, SNX13, ZNF91, FMO5, KIF27, CPLANE1, ANKIB1, TRPM7, SHPRH, POFUT3,
ZNF808, VPS8, ZBTB37, BLTP1, JMY, ZNF234, FRS2, UBR2, EPS15, ZNF566, EFCAB13, VPS41, SPG11, CARF, MPDZ, KIDINS220, TRIM13, EXOC4, RBMS3, INO80D, SYDE2, ZNF529, USP34, DNAJC13, SKIC3,
DOP1A, N4BP2L2, CDK13, KANSL1L, ZYG11B, ZNF624, CLIP4, MBD5, ZNF606, TBCK, BRD10, KMT2C, RB1CC1, ATF2, ZNF623, WDFY3, LRRC37A16P, VPS50, TBC1D12, ZFYVE9, FBXO25, BRWD1, VPS13D, ZKSCAN1, LRCH3,
NCOA2, SETX, ATG2B, PLG, SOX4, WDR7, ZNF549, PFN1P2, PHC3, VPS13C, ZNF573, MLH3, GOLM2, RAB33B, LRRC37A3, TULP4, DYM, INVS, DDR2, BORCS5, DENND4C, PCMTD1, RALGAPA1, ZNF181, PCNX2,
PIKFYVE, SERAC1, LRIG2, ZC3H11A, ZNF638, EFCAB6, ZNF225, PTPN4, ARHGAP12, HECTD1, TBC1D5, TDRD3, SLFN5, PTEN, DSE, STX7, FAM171B, TBL1XR1, LCA5, JMJD1C, HIPK3, CDC42BPA, HERC1, ZBTB41, TNKS,
GPC6, ZNF652, DST, ZMYM2, BCLAF3, ZNF329, SEL1L, NBAS, PRSS23, ZNF417, ARHGAP5, SLC30A7, TTC39B, RUFY3, ATG14, RNF180, PFKFB2, BMPR1A, ANKRD36, TTC3, ZNF615, PHKB, TMCC1, ZNF221, NNT,
B3GALNT2, LRRC37B, TTC34, MKLN1, CREBRF, TMEM67, MON2, TBC1D32, ZNF436, ZNF236, TCP11L2, ZZZ3, GATAD1, ZNF568, CHD9, CIPC, LPAR6, BAZ2B, BRAF, WASHC4, ZBTB20, RESF1, TTC14, ANKRD44, RCOR3,
XRN1, MYCBP2, TTBK2, ZNF717, JHY, MYO9A, KRIT1, ZBED6, STXBP5, ZSCAN23, ARIH1, IARS1, IRF2BP2, TRAPPC8, TOR1AIP1, RIMKLBP2, CATSPERE, SCYL3, CLDN18, SMG1, AGGF1, EBF1, CD160, MIER1, TRAM1,
HAPSTR1, S100PBP, SLC38A6, VWA8, LYST, ATOSA, EEA1, DDHD1, RRAGB, ZNF510, ZNF75D, ZMYM6, ADGB, KCNH1, PGBD2, USF3, CMTR2, HELZ, TEP1, TRIM2, SLC35F5, FER, FAT4, UBE4A, DENND4A,
ZFP82, BBS12, AGO3, MAF, ZNF322, ZNF148, BBS9, DMGDH, GPBP1L1, DNAH1, LRBA, ZNF555, FAM185A, UBE2Q2P1, TRAPPC11, SWT1, POLI, ZNF333, FGF14, ZSCAN31, AGO4, PLA2G12A, ATAD2B, SLC49A4, RNF217,
ASH1L, UVRAG, CDH11, PTPN13, BIRC6, GXYLT2, ZFP14, APPBP2, ZBTB10, ZNF571, SCART1, SH3YL1, ZNF776, CCDC171, PIK3C2A, PLXDC2, SBF2, SLC30A4, HSPE1P26, UBE4B, FBXL20, EPC1, OSBPL8, SNRK, ZNF621,
GABPA, RAP2A, KLHL24, PARGP1, DNAJC10, RASAL2, TASOR, ATP9A, MAPK10, ZNF844, ZNF780A, ZNF493, TECRL, ZBTB1, SNX14, ZNF81, RP11-484L7.2, MED13, ZRANB1, BICC1, LNPEP, SNX19, KIAA0825, ZBTB44, RP11-484L7.1
